Gene set: negative regulation of mast cell differentiation
Species: Homo sapiens
Database: Harmonizome dataset GO Biological Process Annotations 2015
Description: Any process that decreases the rate, frequency or extent of mast cell differentiation, the process in which a relatively unspecialized myeloid precursor cell acquires the specialized features of a mast cell. A mast cell is a cell that is found in almost all tissues containing numerous basophilic granules and capable of releasing large amounts of histamine and heparin upon activation. (Gene Ontology, GO_0060377)
Link: http://amigo.geneontology.org/amigo/term/GO:0060377
Set type: biological process

Genes (1):
ZFPM1
